Organism: Homo sapiens
Source: miEAA, miRPathDB GO Biological process mature

microRNAs (4):
- hsa-miR-7114-5p
- hsa-miR-193b-3p
- hsa-miR-203a-5p
- hsa-miR-6805-5p

microRNA set: tetrahydrofolate interconversion
